Transcription factor: TFDP2 (transcription factor Dp-2)
Species: Homo sapiens
Database: ChEA3 tissue library, heart
Content: genes co-expressed with the factor in samples of this tissue

Co-expressed genes (300):
AGO4, EMSY, ATF7IP, CEP43, SPG11, GIGYF2, DHTKD1, UBN2, DDHD2, MSI2, ARPIN, TUT4, DZIP3, FOXJ3, CHD6, ZNF431, SCO1, KMT5B, RIC8B, NCOA2, DYRK1A, TNRC6A, CDK5RAP2, TMCC1, ZNF250,
UBE4A, RSPH3, SOS1, MTR, ZNF445, ZSCAN30, USP25, UBR2, SEC24B, DIXDC1, ZNF33A, ELF2, RBSN, CRYZL1, TCEANC2, MAP3K4, TENT2, ABI2, PTCD2, ASH1L, FAN1, SNAPC3, SATB1, MRPL42, COX18,
OGA, BTRC, MARCHF6, IFT172, ALS2, ECPAS, GPALPP1, UBR5, OXNAD1, SOCS7, MFN1, RBM26, ANKRD17, ZNF234, ARNT, CLK4, CLPX, BRD10, SSBP2, INPP4A, NUBPL, NR2C2, ATE1, ZNF318, TMEM245,
RAPGEF2, MAP4K3, ACSS3, SCAF8, ZNF426, KIF1B, GEMIN5, RBM33, TNRC6B, ERMP1, REPS1, AFF1, TSTD2, VPS36, MED17, RAVER2, C2orf68, SETDB2, MKLN1, GON4L, ZNF7, HEATR5B, MBD5, ZFYVE16, GUF1,
ZNF776, CAPN7, ICE2, MRTFB, RABEP1, MRPS30, COX15, MAGI1, APPL1, TARS3, LRPPRC, RNF144A, STRN3, DCAF5, FBXO42, MTPAP, ANGEL2, BMPR1A, N4BP2L2, ZMYM6, ZNF780B, BKGD, ATRX, ZNF510, ZNF606,
PCBD2, VWA8, ZBTB25, TRAPPC8, AGO3, TUB, ZFP14, DCTN4, DNAAF9, TDRD3, TMEM106B, COG2, LRCH1, ZFYVE26, U2SURP, CEP44, ARFGEF2, PEX13, RCOR3, RPRD2, ERC1, ZXDC, HECTD1, USP46, RREB1,
QRSL1, MTMR9, ANKRD26, GTPBP10, ZYG11B, PHC3, TNKS, CBR4, VPS8, ULK2, MPDZ, MAP3K2, DDX6, SENP7, SLC30A9, ZNF562, HACE1, TMEM192, WAC, TOMM70, ARHGEF11, NPHP3, C8orf44, RSBN1, FAM217B,
AGTPBP1, OGT, CBFA2T2, TRMT1L, FBXO21, JMY, USP45, LRRC57, SUDS3, DCAF10, DSP, TBC1D5, USP8, HEMK2, SOS2, ZNF507, BICRAL, KIAA1143, ZMYND11, YIPF6, PCM1, SPTBN1, SLK, CELF1, KTN1,
HIP1, PAN3, SCAF11, ZKSCAN3, ZKSCAN8, SMAD2, ZNF704, PLEKHA3, GALC, PCCA, MPP7, TPP2, UBR3, ZFR, DPP8, LATS1, GCFC2, CEP350, UBE4B, PDZRN3, SON, TMED8, SLC25A36, DIS3L, UFL1,
AP3S2, NAPG, NHLRC2, ZBTB44, PPP2R3A, CACUL1, PJA2, MITF, ZNF226, TRMT10B, CCNT2, DEPDC5, ZZEF1, RUFY3, ZNF527, SENP2, KANSL1, UBXN7, AKAP11, EML1, RBAK, USF3, ZNF587, RNPC3, ORC2,
NAA16, ARHGEF9, ZNF233, TARBP1, SNRNP48, KIF13A, MLH3, PNISR, TBC1D4, ANK2, CCDC141, MSL2, ZDHHC15, CHD2, AP5M1, ASXL2, PDS5B, ARMC8, ELP3, ZNF577, LRRC28, ZNF770, DNAJC18, XIAP, MIOS,
DNAJC24, NOL9, PPP1R9A, DNAJC16, PRKAR2A, DENND4C, LYRM7, KIF16B, THRAP3, PIK3R4, MYO9A, RBM41, SF3B1, NKTR, SYNRG, ZNF197, ENOSF1, BBX, BDP1, ZFAND4, HBS1L, OTUD4, MTOR, GID4, XPO7
